thermosensory behavior
Canis lupus familiaris, Gene Ontology annotations

Behavior that is dependent upon the sensation of temperature.

Identifier: GO:0040040
Synonyms: behavioral response to temperature stimulus; behavioural response to temperature stimulus; thermosensory behaviour
Parent terms: is a behavior; is a response to temperature stimulus
Aspect: biological process
Evidence codes: IEA electronic annotation

Genes annotated directly (1):
- SCN11A (sodium voltage-gated channel alpha subunit 11): involved in, IEA
